Phenotype: translation
Species: Danio rerio
Database: ZFIN single-gene phenotypes, by affected structure or process
Description: The cellular metabolic process in which a protein is formed, using the sequence of a mature mRNA or circRNA molecule to specify the sequence of amino acids in a polypeptide chain. Translation is mediated by the ribosome, and begins with the formation of a ternary complex between aminoacylated initiator methionine tRNA, GTP, and initiation factor 2, which subsequently associates with the small subunit of the ribosome and an mRNA or circRNA. Translation ends with the release of a polypeptide chain from the ribosome.
Identifier: GO:0006412
Synonyms: protein translation
Parent terms: is a macromolecule biosynthetic process; is a protein metabolic process; part of protein biosynthetic process
Child terms with annotated genes: translational initiation (1); tRNA aminoacylation for protein translation (1); mitochondrial translation (1)
Aspect: biological process

Genes whose perturbation gives this phenotype (5):
- eif3c (eukaryotic translation initiation factor 3, subunit C): (decreased process quality) AB/TU + MO1-eif3c ZDB-PUB-130708-17
- ybx1 (Y box binding protein 1): (increased occurrence) ybx1<tsu3d5i/+> (TU) ZDB-PUB-180824-2; (increased occurrence) TU + MO2-ybx1 ZDB-PUB-180824-2
- rbm24a (RNA binding motif protein 24a): (decreased efficacy) rbm24a<sdu28/sdu28> ZDB-PUB-200403-71
- rad21a (RAD21 cohesin complex component a): (decreased process quality) WT + MO2-rad21a ZDB-PUB-141108-5
- smc3 (structural maintenance of chromosomes 3): (decreased process quality) WT + MO1-smc3 ZDB-PUB-141108-5

Further genes annotated to more specific terms (1):
gtpbp3
